# conversion of methionyl-tRNA to N-formyl-methionyl-tRNA

Organism: Escherichia coli K-12
Source: Gene Ontology annotations
Aspect: biological process
Evidence codes: IBA biological aspect of ancestor; IEA electronic annotation; IMP mutant phenotype

The modification process that results in the conversion of methionine charged on a tRNA(fMet) to N-formyl-methionine-tRNA(fMet).

Genes annotated directly (1):
- fmt (10-formyltetrahydrofolate:L-methionyl-tRNA(fMet) N-formyltransferase): acts upstream of or within, IMP PMID:10694387; IMP PMID:1624424 | involved in, IEA; IBA

Identifier: GO:0071951
Parent terms: is a charged-tRNA amino acid modification
